Organism: Homo sapiens
Source: Enrichr library ChEA 2022
Set type: target genes near binding peaks of a transcription factor in ChIP experiments
Resource: https://maayanlab.cloud/chea3/

Genes (141):
- ACAD8 (acyl-CoA dehydrogenase family member 8)
- ADCK5 (aarF domain containing kinase 5)
- ADCYAP1 (adenylate cyclase activating polypeptide 1)
- ALG10 (ALG10 alpha-1,2-glucosyltransferase)
- ALX4 (ALX homeobox 4)
- ANKRD24 (ankyrin repeat domain 24)
- ANO3 (anoctamin 3)
- ARHGAP20 (Rho GTPase activating protein 20)
- ARL17A (ARF like GTPase 17A)
- ASGR1 (asialoglycoprotein receptor 1)
- B3GALT1 (beta-1,3-galactosyltransferase 1)
- BASP1 (brain abundant membrane attached signal protein 1)
- BNC1 (basonuclin zinc finger protein 1)
- BTN3A3 (butyrophilin subfamily 3 member A3)
- CA10 (carbonic anhydrase 10 (inactive))
- CBLB (Cbl proto-oncogene B)
- CDH4 (cadherin 4)
- CDYL (chromodomain Y like)
- CHL1 (cell adhesion molecule L1 like)
- CKM (creatine kinase, M-type)
- COL14A1 (collagen type XIV alpha 1 chain)
- CRP (C-reactive protein)
- CWH43 (cell wall biogenesis 43 C-terminal homolog)
- CYB5B (cytochrome b5 type B)
- DAOA (D-amino acid oxidase activator)
- DCN (decorin)
- DLG2 (discs large MAGUK scaffold protein 2)
- DOK5 (docking protein 5)
- DUSP10 (dual specificity phosphatase 10)
- EEF2K (eukaryotic elongation factor 2 kinase)
- EGFR (epidermal growth factor receptor)
- ELAVL2 (ELAV like RNA binding protein 2)
- EPHA3 (EPH receptor A3)
- EPN2 (epsin 2)
- ETS1 (ETS proto-oncogene 1, transcription factor)
- EXOC5 (exocyst complex component 5)
- FAM107B (family with sequence similarity 107 member B)
- FBXL7 (F-box and leucine rich repeat protein 7)
- FOLH1 (folate hydrolase 1)
- FRG1 (FSHD region gene 1)
- GARNL3 (GTPase activating Rap/RanGAP domain like 3)
- GOLGA6L6 (golgin A6 family like 6 (gene/pseudogene))
- GPR135 (G protein-coupled receptor 135)
- GRM3 (glutamate metabotropic receptor 3)
- GUSB (glucuronidase beta)
- HCN1 (hyperpolarization activated cyclic nucleotide gated potassium channel 1)
- HES7 (hes family bHLH transcription factor 7)
- HIPK3 (homeodomain interacting protein kinase 3)
- IPPK (inositol-pentakisphosphate 2-kinase)
- IQGAP1 (IQ motif containing GTPase activating protein 1)
- ITGAE (integrin subunit alpha E)
- ITPR2 (inositol 1,4,5-trisphosphate receptor type 2)
- JUN (Jun proto-oncogene, AP-1 transcription factor subunit)
- KDM4B (lysine demethylase 4B)
- KHDRBS2 (KH RNA binding domain containing, signal transduction associated 2)
- KIAA1958 (KIAA1958)
- LHFPL3 (LHFPL tetraspan subfamily member 3)
- LIMD1 (LIM domain containing 1)
- LRGUK (leucine rich repeats and guanylate kinase domain containing)
- LRRC24 (leucine rich repeat containing 24)
- LTBP2 (latent transforming growth factor beta binding protein 2)
- MAGEL2 (MAGE family member L2)
- MAML2 (mastermind like transcriptional coactivator 2)
- MAP4K3 (mitogen-activated protein kinase kinase kinase kinase 3)
- MATN1 (matrilin 1)
- MAX (MYC associated transcriptional regulator X)
- MBNL3 (muscleblind like splicing regulator 3)
- MUC15 (mucin 15, cell surface associated)
- MYBBP1A (MYB binding protein 1a)
- MYBPC2 (myosin binding protein C2)
- NBPF1 (NBPF member 1)
- NETO1 (neuropilin and tolloid like 1)
- NFAT5 (nuclear factor of activated T cells 5)
- NRG3 (neuregulin 3)
- NWD1 (NACHT and WD repeat domain containing 1)
- OPCML (opioid binding protein/cell adhesion molecule like)
- OR10AD1 (olfactory receptor family 10 subfamily AD member 1)
- OR2B3 (olfactory receptor family 2 subfamily B member 3)
- OR2V2 (olfactory receptor family 2 subfamily V member 2)
- OR4A47 (olfactory receptor family 4 subfamily A member 47)
- OR4E2 (olfactory receptor family 4 subfamily E member 2)
- OR5AN1 (olfactory receptor family 5 subfamily AN member 1)
- OR5H6 (olfactory receptor family 5 subfamily H member 6)
- OXER1 (oxoeicosanoid receptor 1)
- PDE6A (phosphodiesterase 6A)
- PIGQ (phosphatidylinositol glycan anchor biosynthesis class Q)
- PIGS (phosphatidylinositol glycan anchor biosynthesis class S)
- PPIAL4A (peptidylprolyl isomerase A like 4A)
- PRIMA1 (proline rich membrane anchor 1)
- PRKDC (protein kinase, DNA-activated, catalytic subunit)
- PRPS2 (phosphoribosyl pyrophosphate synthetase 2)
- PYGB (glycogen phosphorylase B)
- RAP1GAP (RAP1 GTPase activating protein)
- RAPGEF6 (Rap guanine nucleotide exchange factor 6)
- RASL10B (RAS like family 10 member B)
- RCAN1 (regulator of calcineurin 1)
- RELN (reelin)
- RILPL1 (Rab interacting lysosomal protein like 1)
- ROR1 (ROR family WNT receptor 1)
- ROS1 (ROS proto-oncogene 1, receptor tyrosine kinase)
- RPS24 (ribosomal protein S24)
- RUMY4 (RUMY family member 4)
- RYBP (RING1 and YY1 binding protein)
- SACM1L (SAC1 like phosphatidylinositide phosphatase)
- SCGB3A2 (secretoglobin family 3A member 2)
- SLC12A8 (solute carrier family 12 member 8)
- SLC14A1 (solute carrier family 14 member 1 (Kidd blood group))
- SLC45A1 (solute carrier family 45 member 1)
- SLC6A6 (solute carrier family 6 member 6)
- SMNDC1 (survival motor neuron domain containing 1)
- SMOC2 (SPARC related modular calcium binding 2)
- SMU1 (SMU1 DNA replication regulator and spliceosomal factor)
- SNRNP35 (small nuclear ribonucleoprotein U11/U12 subunit 35)
- SOX10 (SRY-box transcription factor 10)
- SOX9 (SRY-box transcription factor 9)
- SPIN4 (spindlin family member 4)
- SPRY2 (sprouty RTK signaling antagonist 2)
- SSR1 (signal sequence receptor subunit 1)
- ST3GAL1 (ST3 beta-galactoside alpha-2,3-sialyltransferase 1)
- STARD13 (StAR related lipid transfer domain containing 13)
- STAU2 (staufen double-stranded RNA binding protein 2)
- SULF2 (sulfatase 2)
- TBC1D3B (TBC1 domain family member 3B)
- TFCP2 (transcription factor CP2)
- TFPI (tissue factor pathway inhibitor)
- THEM4 (thioesterase superfamily member 4)
- TMCC3 (transmembrane and coiled-coil domain family 3)
- TMEM207 (transmembrane protein 207)
- TMPRSS5 (transmembrane serine protease 5)
- TRIM29 (tripartite motif containing 29)
- TRIM48 (tripartite motif containing 48)
- TSLIG3B (tRNA splicing ligase complex subunit 3B)
- TTBK2 (tau tubulin kinase 2)
- ULK4 (unc-51 like kinase 4)
- VAMP2 (vesicle associated membrane protein 2)
- WDR87 (WD repeat domain 87)
- XYLT1 (xylosyltransferase 1)
- ZNF462 (zinc finger protein 462)
- ZNF609 (zinc finger protein 609)
- ZNF716 (zinc finger protein 716)
- ZNF93 (zinc finger protein 93)

Gene list: AR 21572438 ChIP-Seq LNCaP Human
Study: PMID:21572438
